Organism: Homo sapiens
Source: Harmonizome dataset GO Biological Process Annotations 2023
Set type: biological process
Association: gene-biological process associations from curated gene annotations
Measurement: association by literature curation

Genes (19):
B2M, CALR, GNAO1, HLA-DMA, HLA-DMB, HLA-DOA, HLA-DOB, HLA-DPA1, HLA-DQA1, HLA-DQA2, HLA-DQB2, HLA-DRA, HLA-DRB1, HLA-DRB3, HLA-DRB4, HLA-DRB5, PDIA3, TAPBP, TAPBPL

Gene list: peptide antigen assembly with MHC protein complex
The binding of a peptide to the antigen binding groove of an MHC protein complex. (Gene Ontology, GO_0002501)
Link: http://amigo.geneontology.org/amigo/term/GO_0002501
